UBE2Q2
Homo sapiens, Harmonizome dataset Pathway Commons Protein-Protein Interactions

ubiquitin-conjugating enzyme E2Q family member 2.  (NCBI Entrez Gene Database, 92912)

Link: http://www.ncbi.nlm.nih.gov/gene/92912
Set type: interacting protein
Association: protein-protein associations from low-throughput or high-throughput protein-protein interaction data
Measurement: association by data aggregation

Genes (21):
ACTG1 ARPC2 ARPC4 BIRC2 BIRC3 CAPZB DBN1 ELAVL1 EXOSC7 GSN MGRN1 MYO1C PCGF2 PRMT5 RNF10 RNF111 TAF9 TRIM25 UBC WDR77 XIAP
